Structure: CA2 pyramidal cell layer
Species: Mus musculus
Database: Alliance of Genome Resources curated wild-type expression
Identifier: EMAPA:36480
Parent terms: part of hippocampus CA2; part of hippocampus pyramidal cell layer
Aspect: anatomical structure

Genes expressed here (60):
- Prmt8 (protein arginine N-methyltransferase 8): (TS28, RNA in situ) PMID:17512914
- Mapk8ip3 (mitogen-activated protein kinase 8 interacting protein 3): (TS28, RNA in situ) PMID:11274738
- Kmt5b (lysine methyltransferase 5B): (TS28, RNA in situ) PMID:36897941
- Fzd9 (frizzled class receptor 9): (TS28, immunohistochemistry) PMID:15939089
- Mef2a (myocyte enhancer factor 2A): (TS28, immunohistochemistry) PMID:9013788
- Inka2 (inka box actin regulator 2): (TS28, RNA in situ) PMID:26292052
- Cln5 (ceroid-lipofuscinosis, neuronal 5): (TS28, immunohistochemistry) PMID:25303899
- Pantr1 (POU domain, class 3, transcription factor 3 adjacent noncoding transcript 1): (TS28, knock-in reporter) PMID:26034286
- Scg5 (secretogranin V): (TS28, RNA in situ) PMID:7824189
- Hcn4 (hyperpolarization-activated, cyclic nucleotide-gated K+ 4): (TS28, immunohistochemistry) PMID:25761792
- Hcn1 (hyperpolarization activated cyclic nucleotide gated potassium channel 1): (TS28, immunohistochemistry) PMID:25761792
- Pvalb (parvalbumin): (TS28, immunohistochemistry) PMID:25761792
- Dab1 (disabled 1): (TS28, RNA in situ) PMID:10460257
- Tnfsf13 (tumor necrosis factor (ligand) superfamily, member 13): (TS28, immunohistochemistry) PMID:24444792
- Fam3c (FAM3 metabolism regulating signaling molecule C): (TS28, immunohistochemistry) PMID:27256505
- Trim2 (tripartite motif-containing 2): (TS28, RNA in situ) PMID:18687884
- Eml4 (echinoderm microtubule associated protein like 4): (TS28, RNA in situ) PMID:17196341
- Tenm4 (teneurin transmembrane protein 4): (TS28, RNA in situ) PMID:38713721
- Coro1c (coronin, actin binding protein 1C): (TS28, immunohistochemistry) PMID:15813925
- Mpp4 (membrane protein, palmitoylated 4 (MAGUK p55 subfamily member 4)): (TS28, RNA in situ) PMID:12127943
- Camk1g (calcium/calmodulin-dependent protein kinase I gamma): (TS28, RNA in situ) PMID:17056143
- Adgrl2 (adhesion G protein-coupled receptor L2): (TS28, RNA in situ) PMID:38713721
- Prune1 (prune exopolyphosphatase): (TS28, RNA in situ) PMID:17033939
- Tenm3 (teneurin transmembrane protein 3): (TS28, RNA in situ) PMID:38713721
- Pde11a (phosphodiesterase 11A): (TS28, immunohistochemistry) PMID:33127481
- Slc32a1 (solute carrier family 32 (GABA vesicular transporter), member 1): (TS28, immunohistochemistry) PMID:27713499
- Adgrl3 (adhesion G protein-coupled receptor L3): (TS28, RNA in situ) PMID:38713721
- Lrrtm1 (leucine rich repeat transmembrane neuronal 1): (TS28, RNA in situ) PMID:12676565
- Arhgap15 (Rho GTPase activating protein 15): (TS28, RNA in situ) PMID:27713499
- Tenm1 (teneurin transmembrane protein 1): (TS28, RNA in situ) PMID:38713721
- Lrrk2 (leucine-rich repeat kinase 2): (TS28, RNA in situ) PMID:23675505
- Lrrtm2 (leucine rich repeat transmembrane neuronal 2): (TS28, RNA in situ) PMID:12676565
- Pou2f2 (POU domain, class 2, transcription factor 2): (TS28, RNA in situ) PMID:1550677
- Ctnnb1 (catenin beta 1): (TS28, immunohistochemistry) PMID:22763697
- Adgrl1 (adhesion G protein-coupled receptor L1): (TS28, RNA in situ) PMID:38713721
- Cln3 (CLN3 lysosomal/endosomal transmembrane protein, battenin): (TS28, immunohistochemistry) PMID:25303899
- Nfia (nuclear factor I/A): (TS28, immunohistochemistry) PMID:18335562
- Tcf12 (transcription factor 12): (TS28, RNA in situ) PMID:10548422
- Flt3 (FMS-like tyrosine kinase 3): (TS28, RNA in situ) PMID:7917833
- Rbfox3 (RNA binding protein, fox-1 homolog (C. elegans) 3): (TS28, immunohistochemistry) PMID:27713499
- Nwd1 (NACHT and WD repeat domain containing 1): (TS28, immunohistochemistry) PMID:30004576
- Plp1 (proteolipid protein (myelin) 1): (TS28, immunohistochemistry) PMID:12966208
- Cd164 (CD164 antigen): (TS28, RNA in situ) PMID:10491205
- Dixdc1 (DIX domain containing 1): (TS28, RNA in situ) PMID:15857680
- Trerf1 (transcriptional regulating factor 1): (TS28, RNA in situ) PMID:12556907
- Aplp1 (amyloid beta precursor like protein 1): (TS28, RNA in situ) PMID:10460257
- Ppt1 (palmitoyl-protein thioesterase 1): (TS28, RNA in situ) PMID:10611498
- Crybb2 (crystallin, beta B2): (TS28, immunohistochemistry) PMID:18385073
- Camk1 (calcium/calmodulin-dependent protein kinase I): (TS28, RNA in situ) PMID:17056143
- Hcn2 (hyperpolarization-activated, cyclic nucleotide-gated K+ 2): (TS28, immunohistochemistry) PMID:25761792
- Tpp1 (tripeptidyl peptidase I): (TS28, immunohistochemistry) PMID:25303899
- Nme1 (NME/NM23 nucleoside diphosphate kinase 1): (TS28, RNA in situ) PMID:17033939
- Ank3 (ankyrin 3, epithelial): (TS28, immunohistochemistry) PMID:22763697
- Gjc2 (gap junction protein, gamma 2): (TS28, RNA in situ) PMID:11160382
- Mef2d (myocyte enhancer factor 2D): (TS28, RNA in situ) PMID:8614558
- Kcnip3 (Kv channel interacting protein 3, calsenilin): (TS28, RNA in situ) PMID:11161465
- Camk1d (calcium/calmodulin-dependent protein kinase ID): (TS28, RNA in situ) PMID:17056143
- Tnfrsf17 (tumor necrosis factor receptor superfamily, member 17): (TS28, immunohistochemistry) PMID:24444792
- Pnck (pregnancy upregulated non-ubiquitously expressed CaM kinase): (TS28, RNA in situ) PMID:17056143
- Tenm2 (teneurin transmembrane protein 2): (TS28, RNA in situ) PMID:38713721
